Organism: Bos taurus
Source: Gene Ontology annotations
Aspect: molecular function
Evidence codes: IBA biological aspect of ancestor; IEA electronic annotation

Genes annotated directly (4):
- KCNN1: enables, IEA; IBA
- KCNN2: enables, IEA
- KCNN3: enables, IEA; IBA
- KCNN4: enables, IEA

GO term: small conductance calcium-activated potassium channel activity
Enables the transmembrane transfer of potassium by a channel with a unit conductance of 2 to 20 picoSiemens that opens in response to stimulus by internal calcium ions. Small conductance calcium-activated potassium channels are more sensitive to calcium than are large conductance calcium-activated potassium channels. Transport by a channel involves catalysis of facilitated diffusion of a solute (by an energy-independent process) involving passage through a transmembrane aqueous pore or channel, without evidence for a carrier-mediated mechanism.
Identifier: GO:0016286
Synonyms: SK calcium-activated potassium channel activity; SK KCa channels; small conductance KCa channels
Parent terms: is a calcium-activated potassium channel activity
